phosphatidylinositol metabolic process
Macaca mulatta, Gene Ontology annotations

The chemical reactions and pathways involving phosphatidylinositol, any glycophospholipid in which a sn-glycerol 3-phosphate residue is esterified to the 1-hydroxyl group of 1D-myo-inositol.

Identifier: GO:0046488
Synonyms: phosphatidylinositol metabolism; phosphoinositide metabolic process; phosphoinositide metabolism; PtdIns metabolic process; PtdIns metabolism
Parent terms: is a glycerophospholipid metabolic process
Child terms with annotated genes: phosphatidylinositol biosynthetic process (24); phosphatidylinositol catabolic process (1); phosphatidylinositol acyl-chain remodeling (4); phosphatidylinositol dephosphorylation (30)
Aspect: biological process
Evidence codes: IBA biological aspect of ancestor; IEA electronic annotation

Genes annotated directly (1):
- PLCH2 (phospholipase C eta 2): involved in, IEA; IBA

Genes annotated directly: involved in, IEA (19):
A0A5F8A3Q1, INPP5B, IP6K3, MTMR3, MTMR6, MTMR7, MTMR8, OCRL, PIKFYVE, PIP4K2A, PIP4K2B, PIP4K2C, PIP5K1A, PIP5K1B, PIP5K1C, PIP5KL1, PLA2G3, PLCD1, SYNJ2

Genes annotated directly: involved in, IBA; IEA (5):
PLCB1 PLCB2 PLCB3 PLCG1 PLCG2

Genes annotated directly: involved in, IBA (5):
- PLCB4 (phospholipase C beta 4)
- PLCE1 (phospholipase C epsilon 1)
- PLCH1 (phospholipase C eta 1)
- PLCL1 (phospholipase C like 1 (inactive))
- PLCL2 (phospholipase C like 2)

Further genes annotated to more specific terms (35):
PIP4P2 IMPA2 SACM1L FIG4 SYNJ1 AGPAT5 PITPNM2 INPP5K MTMR4 PTEN A0A5F7ZPL9 MTMR9 VAC14 CDIPT PI4K2A MTM1 LPGAT1 MTMR1 BPNT2 MBOAT7 PIP4P1 MTMR2 DGKE INPP5F BPNT1
CDS1 INPP5A LCLAT1 INPP1 INPP5J INPP5E INPP5D IMPA1 INPPL1 PITPNM1
